GO term: positive regulation of activated T cell proliferation
Species: Bos taurus
Database: Gene Ontology annotations
Description: Any process that activates or increases the rate or extent of activated T cell proliferation.
Identifier: GO:0042104
Synonyms: positive regulation of activated T lymphocyte proliferation; positive regulation of activated T-cell proliferation; positive regulation of activated T-lymphocyte proliferation; up regulation of activated T cell proliferation; up-regulation of activated T cell proliferation; upregulation of activated T cell proliferation
Parent terms: is a positive regulation of T cell proliferation; is a regulation of activated T cell proliferation
Regulates: positively regulates activated T cell proliferation
Aspect: biological process
Evidence codes: IBA biological aspect of ancestor; IDA direct assay; IEA electronic annotation; ISS sequence or structural similarity

Genes annotated directly (11):
- FADD (Fas associated via death domain): involved in, ISS; IEA
- IGF2 (insulin like growth factor 2): involved in, IBA
- IGFBP2 (insulin like growth factor binding protein 2): involved in, IEA; ISS
- IL12A (interleukin 12A): involved in, IDA PMID:10213462
- IL12B (interleukin 12B): involved in, IDA PMID:10213462; IEA
- IL2RA (interleukin 2 receptor subunit alpha): involved in, IBA
- PPP3CA (protein phosphatase 3 catalytic subunit alpha): involved in, ISS
- PYCARD (PYD and CARD domain containing): involved in, IEA; ISS
- STAT5A (signal transducer and activator of transcription 5A): involved in, ISS
- STAT5B (signal transducer and activator of transcription 5B): involved in, ISS
- TNFSF9 (TNF superfamily member 9): involved in, IBA

Genes annotated directly: involved in, IEA (7):
IL12RB1, IL23A, ICOSLG, AGER, HHLA2, IGF1, TMIGD2
